Set: Horsepox virus HSPV082 (Glutaredoxin-like protein; Provisional)
Species: Homo sapiens
Database: Enrichr library Virus-Host PPI P-HIPSTer 2020
Set type: human proteins that interact, or are predicted to interact, with a virus or viral protein
Resource: http://phipster.org/

Genes (18):
- ARHGEF4 (Rho guanine nucleotide exchange factor 4)
- BAG3 (BAG cochaperone 3)
- BRCA1 (BRCA1 DNA repair associated)
- FN1 (fibronectin 1)
- GRB2 (growth factor receptor bound protein 2)
- LILRB1 (leukocyte immunoglobulin like receptor B1)
- PAICS (phosphoribosylaminoimidazole carboxylase and phosphoribosylaminoimidazolesuccinocarboxamide synthase)
- PFAS (phosphoribosylformylglycinamidine synthase)
- PPP2R2A (protein phosphatase 2 regulatory subunit Balpha)
- RAD23B (RAD23 nucleotide excision repair protein B)
- SQSTM1 (sequestosome 1)
- SRC (SRC proto-oncogene, non-receptor tyrosine kinase)
- STAT1 (signal transducer and activator of transcription 1)
- STAT3 (signal transducer and activator of transcription 3)
- SUMO1 (small ubiquitin like modifier 1)
- SUMO2 (small ubiquitin like modifier 2)
- UBD (ubiquitin like modifier D)
- VCAM1 (vascular cell adhesion molecule 1)
